# Incomplete cleft of the upper lip

Organism: Homo sapiens
Source: Human Phenotype Ontology gene annotations

Cleft of the upper lip that does not go all the way from the bottom of the upper lip until the nasal cavity.

Genes with this phenotype in their diseases (2):
- CEP120 (centrosomal protein 120): short-rib thoracic dysplasia 13 with or without polydactyly (OMIM:616300, 1/2)
- CPLANE1 (ciliogenesis and planar polarity effector complex subunit 1): orofaciodigital syndrome type 6 (OMIM:277170, 2/10)

Identifier: HP:0011340
Synonyms: Forme fruste unilateral cleft lip; Incomplete cheiloschisis; Notched cleft of the upper lip; Partial cleft of the upper lip
Parent terms: is a Cleft upper lip
